import into nucleus
Sus scrofa, Gene Ontology annotations

The directed movement of substances into the nucleus.

Identifier: GO:0051170
Synonyms: nuclear import; nuclear translocation
Parent terms: is a nucleocytoplasmic transport
Child terms with annotated genes: RNA import into nucleus (3); protein import into nucleus (72)
Aspect: biological process
Evidence codes: IEA electronic annotation

Genes annotated directly (3):
- HNRNPA1 (heterogeneous nuclear ribonucleoprotein A1): involved in, IEA
- CDKN1A (cyclin dependent kinase inhibitor 1A): involved in, IEA
- CDAN1 (codanin 1): involved in, IEA

Further genes annotated to more specific terms (72):
- A0A8W4F7V8
- A0A8W4FF30
- A0A8W4FJ50
- A0A8W4FRL2
- AKIRIN2 (akirin 2)
- APPL2 (adaptor protein, phosphotyrosine interacting with PH domain and leucine zipper 2)
- ATF2 (activating transcription factor 2)
- BCL3 (BCL3 transcription coactivator)
- E2F3 (E2F transcription factor 3)
- EIF4ENIF1 (eukaryotic translation initiation factor 4E nuclear import factor 1)
- F1SRM6
- FAM53A (family with sequence similarity 53 member A)
- FAM53B (family with sequence similarity 53 member B)
- FAM53C (family with sequence similarity 53 member C)
- GPN1 (GPN-loop GTPase 1)
- HIKESHI (heat shock protein nuclear import factor hikeshi)
- IPO11 (importin 11)
- IPO13 (importin 13)
- IPO4 (importin 4)
- IPO5 (importin 5)
- IPO8 (importin 8)
- IPO9 (importin 9)
- KPNA1 (karyopherin subunit alpha 1)
- KPNA2 (karyopherin subunit alpha 2)
- KPNA3 (karyopherin subunit alpha 3)
- KPNA4 (karyopherin subunit alpha 4)
- KPNA5 (karyopherin subunit alpha 5)
- KPNA6 (karyopherin subunit alpha 6)
- KPNA7 (karyopherin subunit alpha 7)
- KPNB1 (karyopherin subunit beta 1)
- LOC110258677
- MMP12 (matrix metallopeptidase 12)
- NOTCH1 (notch receptor 1)
- NPAP1 (nuclear pore associated protein 1)
- NPM1 (nucleophosmin 1)
- NUP107 (nucleoporin 107)
- NUP133 (nucleoporin 133)
- NUP153 (nucleoporin 153)
- NUP155 (nucleoporin 155)
- NUP160 (nucleoporin 160)
- NUP188 (nucleoporin 188)
- NUP214 (nucleoporin 214)
- NUP35 (nucleoporin 35)
- NUP50 (nucleoporin 50)
- NUP62 (nucleoporin 62)
- NUP85 (nucleoporin 85)
- NUP88 (nucleoporin 88)
- NUP93 (nucleoporin 93)
- NUP98 (nucleoporin 98 and 96 precursor)
- NUTF2 (nuclear transport factor 2)
- POM121C (POM121 transmembrane nucleoporin C)
- PRICKLE1 (prickle planar cell polarity protein 1)
- PTTG1IP (PTTG1 interacting protein)
- RAN (RAN, member RAS oncogene family)
- RANBP6 (RAN binding protein 6)
- RGPD4 (RANBP2 like and GRIP domain containing 4)
- RPAIN (RPA interacting protein)
- SEC13 (SEC13 homolog, nuclear pore and COPII coat complex component)
- SIRT6 (sirtuin 6)
- SNUPN (snurportin 1)
- SPRN (shadow of prion protein)
- SQSTM1 (sequestosome 1)
- STAT3 (signal transducer and activator of transcription 3)
- STK3 (serine/threonine kinase 3)
- STK4 (serine/threonine kinase 4)
- TENT4B (terminal nucleotidyltransferase 4B)
- TERT (telomerase reverse transcriptase)
- TMCO6 (transmembrane and coiled-coil domains 6)
- TNPO1 (transportin 1)
- TNPO2 (transportin 2)
- TNPO3 (transportin 3)
- TPR (translocated promoter region, nuclear basket protein)
